olanzapine
Homo sapiens, Harmonizome dataset GAD Gene-Disease Associations

A benzodiazepine that has formula C17H20N4S. (Chemical Entities of Biological Interest Ontology, CHEBI_7735)

Set type: disease
Association: gene-disease associations curated from genetic association studies
Measurement: genetic association by data aggregation from genome-wide association and other genetic association studies

Genes (9):
- HTR1A (5-hydroxytryptamine receptor 1A)
- HTR2A (5-hydroxytryptamine receptor 2A)
- CYP1A2 (cytochrome P450 family 1 subfamily A member 2)
- SLC6A3 (solute carrier family 6 member 3)
- DRD3 (dopamine receptor D3)
- DRD2 (dopamine receptor D2)
- HTR2C (5-hydroxytryptamine receptor 2C)
- HTRA1 (HtrA serine peptidase 1)
- HTR6 (5-hydroxytryptamine receptor 6)
